Organism: Caenorhabditis elegans
Source: WormCat

Genes (32):
- asic-1 (Degenerin-like protein asic-1)
- del-3 (DEgenerin Like)
- Y43D4A.1 (Transporter)
- asic-2 (Degenerin-like protein asic-2)
- nhx-6 (Sodium/hydrogen exchanger)
- acd-2 (DEgenerin Like)
- degl-1 (DEgenerin Like)
- nhx-3 (putative Na(+)/H(+) antiporter nhx-3)
- snf-6 (Sodium-dependent acetylcholine transporter)
- del-4 (Amiloride-sensitive sodium channel)
- del-5 (DEgenerin Like)
- nac-1 (Sodium-dependent low-affinity dicarboxylate transporter 1)
- tmc-1 (Transmembrane channel-like protein 1)
- egas-2 (EGF-like domain-containing protein)
- ZK896.5 (CUB-like domain-containing protein)
- nhx-2 (Na(+)/H(+) exchanger protein 2)
- eat-6 (Sodium/potassium-transporting ATPase subunit alpha)
- degl-2 (DEGenerin channel-Like)
- pbo-4 (Na(+)/H(+) exchanger protein 7)
- B0285.6 (putative transporter B0285.6)
- acd-1 (DEgenerin Like)
- ncx-1 (Calx-beta domain-containing protein)
- snf-12 (Sodium-dependent transporter snf-12)
- mec-4 (Degenerin mec-4)
- nhx-4 (Sodium/hydrogen exchanger)
- nhx-1 (Sodium/hydrogen exchanger)
- nhx-5 (Sodium/hydrogen exchanger)
- mec-10 (Degenerin mec-10)
- egas-3 (EGF-like domain-containing protein)
- del-7 (Acid-sensing ion channel 1-like)
- nhx-8 (Sodium/hydrogen exchanger)
- egas-1 (EGF-like domain-containing protein)

Category: Transmembrane transport: sodium channel
